Organism: Escherichia coli K-12 MG1655
Source: iModulonDB, dataset modulome
Method: independent component analysis of an RNA expression compendium
Expression variance explained: 0.90%

Member genes:
- trxC (b2582): reduced thioredoxin 2 [Post-translational modification, protein turnover,and chaperones]
- yqeJ (b2848): protein YqeJ
- pdhR (b0113): DNA-binding transcriptional dual regulator PdhR [Transcription]
- gcd (b0124): quinoprotein glucose dehydrogenase [Carbohydrate transport and metabolism]
- betI (b0313): DNA-binding transcriptional repressor BetI [Transcription]
- betT (b0314): choline:H(+) symporter [Cell wall/membrane/envelope biogenesis]
- mhpR (b0346): DNA-binding transcriptional activator MhpR [Transcription]
- cyoA (b0432): cytochrome bo3 ubiquinol oxidase subunit 2 [Energy production and conversion]
- ylaC (b0458): putative inner membrane protein [Function unknown]
- ybcV (b0558): DLP12 prophage; protein YbcV [Amino acid transport and metabolism]
- ybcW (b0559): DLP12 prophage; protein YbcW
- appY (b0564): DNA-binding transcriptional activator AppY [Transcription]
- pagP (b0622): Lipid IVA palmitoyltransferase [Cell wall/membrane/envelope biogenesis]
- sdhC (b0721): succinate:quinone oxidoreductase, membrane protein SdhC [Energy production and conversion]
- sdhD (b0722): succinate:quinone oxidoreductase, membrane protein SdhD [Energy production and conversion]
- sucC (b0728): succinyl-CoA synthetase subunit beta [Nucleotide transport and metabolism]
- sucD (b0729): succinyl-CoA synthetase subunit alpha [Energy production and conversion]
- ybjM (b0848): putative inner membrane protein [Function unknown]
- focA (b0904): formate channel FocA [Inorganic ion transport and metabolism]
- phoH (b1020): ATP-binding protein PhoH [Signal transduction mechanisms]
- bluF (b1163): blue light-responsive regulator of BluR [Signal transduction mechanisms]
- dadA (b1189): D-amino acid dehydrogenase [Amino acid transport and metabolism]
- puuD (b1298): gamma-glutamyl-gamma-aminobutyrate hydrolase [Function unknown]
- ynaJ (b1332): DUF2534 domain-containing protein YnaJ [Function unknown]
- feaR (b1384): DNA-binding transcriptional activator FeaR [Transcription]
- ydcI (b1422): putative DNA-binding transcriptional repressor YdcI [Transcription]
- yncD (b1451): putative TonB-dependent outer membrane receptor [Inorganic ion transport and metabolism]
- ydgC (b1607): GlpM family protein [Function unknown]
- yeaC (b1777): conserved protein YeaC [Function unknown]
- msrB (b1778): methionine sulfoxide reductase B [Post-translational modification, protein turnover,and chaperones]
- yehD (b2111): putative fimbrial protein YehD [Cell motility]
- yejG (b2181): protein YejG [Function unknown]
- mqo (b2210): malate:quinone oxidoreductase [Energy production and conversion]
- argT (b2310): lysine/arginine/ornithine ABC transporter periplasmic binding protein [Amino acid transport and metabolism]
- fadI (b2342): 3-ketoacyl-CoA thiolase FadI [Lipid transport and metabolism]
- ndk (b2518): nucleoside diphosphate kinase [Nucleotide transport and metabolism]
- hcaR (b2537): DNA-binding transcriptional dual regulator HcaR [Transcription]
- kgtP (b2587): alpha-ketoglutarate:H(+) symporter [Amino acid transport and metabolism]
- yqeF (b2844): putative acyltransferase [Lipid transport and metabolism]
- yqeI (b2847): putative transcriptional regulator YqeI [Transcription]
- glcC (b2980): DNA-binding transcriptional dual regulator GlcC [Transcription]
- yqhA (b3002): uncharacterized protein YqhA [Function unknown]
- kefG (b3351): protein required for KefB activity [Function unknown]
- nudE (b3397): ADP-sugar diphosphatase NudE [Replication, recombination and repair]
- feoA (b3408): ferrous iron transport protein A [Inorganic ion transport and metabolism]
- glpE (b3425): thiosulfate sulfurtransferase GlpE [Inorganic ion transport and metabolism]
- ugpB (b3453): sn-glycerol 3-phosphate ABC transporter periplasmic binding protein [Inorganic ion transport and metabolism]
- lldP (b3603): lactate/glycolate:H(+) symporter LldP [Energy production and conversion]
- yigI (b3820): putative thioesterase YigI [Secondary metabolites biosynthesis, transport, and catabolism]
- fdoG (b3894): formate dehydrogenase O subunit alpha [Energy production and conversion]
- sthA (b3962): soluble pyridine nucleotide transhydrogenase [Energy production and conversion]
- rsd (b3995): regulator of sigma D [Transcription]
- adiY (b4116): DNA-binding transcriptional activator AdiY [Transcription]
- yjiR (b4340): fused putative DNA-binding transcriptional regulator/putative aminotransferase YjiR [Transcription]
- efeU (b4490): inactive ferrous iron permease EfeU, N-terminal fragment
- yohO (b4542): UPF0387 family protein YohO
- ybgU (b4735): protein YbgU

iModulon: ArcA iModulon
Regulator: ArcA
Function: Anaerobiosis; repression of aerobic growth genes during anaerobic growth
Category: Energy Metabolism
Overlap with the known regulon: precision 53%, recall 13%
